mitochondrial tRNA wobble position uridine thiolation
Saccharomyces cerevisiae S288C, Gene Ontology annotations

The process in which a uridine residue at position 34 in the anticodon of a mitochondrial tRNA is post-transcriptionally thiolated at the C2 position. This process involves transfer of a sulfur from L-cysteine to position C2 by several steps.

Identifier: GO:1990799
Parent terms: is a tRNA wobble position uridine thiolation; is a mitochondrial tRNA wobble uridine modification; is a mitochondrial tRNA thio-modification
Aspect: biological process
Evidence codes: IBA biological aspect of ancestor; IMP mutant phenotype

Genes annotated directly (1):
- SLM3 (tRNA-5-taurinomethyluridine 2-sulfurtransferase): involved in, IMP PMID:15509579; IBA
